Organism: Aspergillus nidulans FGSC A4
Source: Gene Ontology annotations
Aspect: biological process
Evidence codes: IBA biological aspect of ancestor

Genes annotated directly (1):
- ANIA_07048 (putative chromosome segregation protein (Pcs1)): involved in, IBA

GO term: mitotic chromosome centromere condensation
The cell cycle process in which centromere chromatin structure is compacted prior to and during mitosis.
Identifier: GO:1990893
Synonyms: mitotic chromosome condensation at kinetochore
Parent terms: is a mitotic chromosome condensation
